Organism: Homo sapiens
Source: DGIdb

Targets (5):
- FGFR3 (fibroblast growth factor receptor 3): inhibitor; GuideToPharmacology
- FGFR1 (fibroblast growth factor receptor 1): inhibitor; GuideToPharmacology
- FGFR2 (fibroblast growth factor receptor 2): inhibitor; GuideToPharmacology
- PDGFRB (platelet derived growth factor receptor beta): inhibitor; GuideToPharmacology
- FGFR4 (fibroblast growth factor receptor 4): inhibitor; GuideToPharmacology

Compound: DEBIO-1347
